Structure: anterior chamber eye
Species: Danio rerio
Database: Alliance of Genome Resources curated wild-type expression
Description: The space between the cornea and lens in the anterior segment of the eye where the aqueous humor is located.
Identifier: ZFA:0005876
Parent terms: is a anatomical entity; is a anatomical space; part of anterior segment eye
Aspect: zebrafish anatomy

Genes expressed here (1):
- atxn2 (ataxin 2): (Larval:Day 5, RNA in situ) PMID:39488861
